Set: Malpighian tubule tip cell differentiation (GO:0061382)
Species: Drosophila melanogaster
Database: FlyEnrichr library GO Biological Process 2018
Set type: genes annotated to a Gene Ontology biological process

Genes (9):
- wg (wingless)
- insc (inscuteable)
- ase (asense)
- N (Notch)
- da (daughterless)
- l(1)sc (lethal of scute)
- numb (numb)
- sc (scute)
- ac (achaete)
